Organism: Homo sapiens
Source: ChEA3 tissue library, osteoblast
Content: genes co-expressed with the factor in samples of this tissue

Co-expressed genes (300):
FXYD1, PLXNA2, KLF4, KAZN, RADIL, CYYR1, DOK6, HDAC4, METRNL, TIMP2, TNXB, ZNF503, KLF3, CTBP2, FGFR3, PRDM6, ADCY2, COL14A1, ST6GALNAC2, IGFBP5, SULF2, FMOD, CHRD, PLCE1, C22orf23,
HLF, SLC2A12, EYA4, ID2, ALCAM, HS6ST1, TENM2, INSYN1, RSPO2, DDAH2, SLC5A9, MDFIC, FLRT3, IGF1R, TFAMP1, FAM110B, CHPT1, MLXIPL, ZIC4, ALDH3A2, FOXC1, CPZ, AUTS2, ZIC1, SEC22C,
FGF9, SYBU, ANO2, IGF1, RP11-266L9.6, ZNF704, SNX21, SEMA3B, HTRA3, ECRG4, CDC50B, CAMK1D, PAX1, RP11-50B3.1, CPA1, ARHGAP21, C11orf87, ZNF664, OLFML2A, MRGPRF, PDZD4, GPR161, TMOD3, GPR78, JAKMIP3,
NPNT, ZNF592, ACSBG2, CNTNAP2, TNRC6C, ATP8B2, SMAD6, MN1, MROH8, FGF7, RP11-96C23.11, THEM5, HEMK2, MID1, GUCY1B1, GALNT1, ARHGAP23, PRRX1, SCML2P2, FRMD4B, TGFB3, RP11-310H4.6, EGFL6, LRP4, ABCC2,
SMAD9, GPR20, GHR, COQ8B, NKAIN1, MEGF9, EYA2, OLFML3, FOXP2, HSPG2, KCND3, TUBBP6, RHOBTB2, KIF7, TLL2, SIK2, SLIT3, LTC4S, TMOD2, FBXL7, NANOS1, DTX4, PODN, CCNI, MTNR1B,
PCDHGB7, SCN1B, GMNC, TCF7L2, NGEF, PDE4A, SLC1A7, LURAP1L, HMCN1, GMDS, LAMB2, TMEM184A, CRTC3, SPSB4, TGM5, USP25, RP11-212D19.5, CIC, BOC, KCNIP1, DIRAS2, PLCL1, LHCGR, MSX2, PDIA2,
MYO5B, PDE8B, ZDHHC1, TOX, SYNDIG1, S100P, SMARCA2, JAM3, LRRC8D, LY75, KLHDC7B, RAET1E, ZMIZ1, ROCK2, CPAMD8, TEX36, OLFML1, NUMBL, PTN, PHF2, TMEM100, KANSL3, BMS1P3, VWA5A, APP,
GNAL, CHD5, FXYD4, FAT4, HSPB2, THPO, GAP43, PCDHB7, NID1, SLC27A3, PRSS51, POU6F1, DCST2, PDCL3P4, PLPP3, PER3, SOX6, SIPA1L2, RP11-266L9.3, SESTD1, OGN, XPNPEP2, PDZRN3, SKI, CYBRD1,
ZDHHC14, PTPRG, RASSF2, PABPC1P7, TNP1, GUSB, ALX3, MYCN, ATP5PBP5, FGFRL1, CYP26B1, SLC38A4, CNR1, GAS2, ZC3H12B, DLX5, STXBP6, IL18RAP, ENTPD2, ALG9, ADAMTSL5, CEP68, SLC30A1, LGI1, DCHS1,
PIGT, KCNMB2, RCC1L, ST6GALNAC4P1, KIF28P, PIEZO2, PPP1R26, LDB2, SYT11, RP5-1092L12.2, GLIS2, TMEM50A, HS6ST2, ATOH8, NFIX, SMTNL2, SESN3, PSAT1, PEBP4, XAGE2, ZNF501, CCT7P1, DPP3P2, SH3RF3, ADIRF,
MKX, SLC35G1, SLC23A2, RAMP1, PRR5L, CPO, PALM2AKAP2, IFT38, SLC12A1, RCBTB2, CYP4X1, NLRX1, NEO1, PCDHB4, STRCP1, CLCN4, PTH1R, CRISPLD2, PABPC5, ITIH5, ANKRD13B, DCN, FGF17, GPC1, ADAMTS3,
FNDC1, MTSS2, NACAD, TTC9, CPT1A, LTBP4, HSPB2-C11orf52, PALMD, ABCF2P1, SETBP1, LYZL1, AQP3, DLG3, ZNF521, PABIR1, GTF2IRD1, TRPA1, JDP2, FGF18, LGR5, ZBED3, AK1, ADGRA3, COL1A1, PKDCC

Transcription factor: RFX2 (regulatory factor X2)
